ZNF625 (zinc finger protein 625)
Homo sapiens, ChEA3 tissue library, cervix

Content: genes co-expressed with the factor in samples of this tissue

Co-expressed genes (300):
MAL2, TMEM265, FOXA2, ZNF256, FABP5P7, COCH, ANO1, ZNF718, PRSS3, TUBBP5, IVL, CLCA3P, CTNNBIP1, GJB6, MALL, AC027612.6, THSD1, SCEL, SH3BP1, ANKRD6, ZNF525, LINC00431, GJB5, MOCS1, GPR15LG,
MGAT2, PCDHA12, CARD11, CREB1, ABTB3, FGF11, ZNF137P, GJB4, P2RY1, MAP9, CERS6, NLRP3P1, BMS1P10, ZNF702P, ZNF415, RP11-255H23.2, CSNK1A1, OVOL1, FAM91A1, RP11-618P13.1, ZNF883, GPN1, RAB27B, ARL2BP, TTC6,
ERICH2, EPB41L5, CSNK2A3, HOXB4, RP11-453E17.3, SPTLC1P1, ZNF845, RNASE7, RP11-611L7.2, HMGN2P36, OR1H1P, RP11-204M4.2, HOXA9, RAET1L, EHHADH, TMEM191A, RP11-402P6.9, RCAN3, ZFP90, HOXA1, YTHDF3, AP003419.11, IFNWP19, RP11-794P6.2, SYNJ2BP-COX16,
MAX, CRISPLD1, RPL7L1P1, PCGF3, TBC1D14, ADIRF, SAA1, EHBP1, SH3BGRL2, FLG, FSIP1, KIAA0040, ZNF410, ETNK2, HOXB2, FHOD3, NT5C1B, ENTPD3, RP11-1223D19.2, MRPS31P4, AC098826.5, SMOC2, ZNF699, RAMP2, SYNJ2BP,
RP11-475I24.9, ZFP92, RASA4DP, TP53TG3D, HNRNPA1P57, FAM110A, IDS, RASA4CP, C6orf47, STX6, MTURN, SBSN, THBS4, UGT2B7, AC244489.1, MED27, CTD-2666L21.1, FAM90A1, HNRNPA1P62, CKS1BP7, TEX21P, ANKRD40, CCND2, STARD5, TPTE2P1,
RPL23AP49, FREM1, RP11-146B14.1, RP11-17M15.2, CSNK2A1, AC093724.2, LCE3D, SMAD1, RP11-248C1.3, CDH1, CD27, ZNF32, PTENP1, IQUB, HSD3BP5, C3orf38, NCK2, FKBP4P1, RP11-611O2.3, AC092835.2, CYP4F25P, PTCHD3P1, RPSAP41, CALM1, HSD3BP4,
MFAP3L, AC243587.1, HMGN2P5, MYL9, MYADM, ERLEC1P1, TMEM256-PLSCR3, FAM91A3P, STARD13, SAA2, IFT70A, SCN3A, REP15, CA3, HOXA3, RP11-848P1.9, KRT2, TSSK1B, PAX8, TMED7-TICAM2, ADH1A, TMEM191B, UBE2Q2P16, FAM90A26, RP11-478C6.2,
MUCL3, KIZ, GLYATL1P1, RP11-15H20.8, ZNF404, GPR55, RP11-27I1.4, TEX12, INPP5A, SLC16A12, ATP10D, UGT1A6, VWFP1, ADAD2, GLUD2, SMIM10L2A, LRRC8B, RP11-266K4.1, RP11-262H14.11, LINC03124, SMURF1, RFLNA, SYT14P1, RP13-33H18.1, FIGNL2,
RP11-1277A3.2, TPTE2, CTD-2583A14.9, RP3-511B24.5, SAA2-SAA4, NPIPA8, TMEM61, CD177, ACSM1, CH17-13I23.3, RP11-74M13.5, PRAC2, SPATA20P1, ULK4P3, CALML3, LINC02881, GAS6, MTTP, ADAMTS19, ADH1C, FEZF2, RP11-322E11.6, MRPL35P3, HSFY2, CSNK1G1,
C3orf85, PRIM2, TPBGL, RP11-211N8.3, OR7E106P, AC007283.4, NCOR1P1, RP11-844P9.2, NXPH3, RP11-613H2.1, CLVS2, DDIT4L, CTD-2207L17.1, BMS1P21, RP11-15B24.3, SCAMP1, ENPP7P5, PRICKLE2, FXYD6, AC096579.13, SIGLEC17P, HMGN2P15, CLCA4, IGSF22, CSPG4P5,
IGHD, RIOX1, PLD5, AC007228.8, OR7E12P, ITLN2, LMOD1, RP11-182J1.14, PARP4P3, ZCCHC12, RP11-301M17.1, TRIL, RP11-404P21.9, MYBPC1, ZCCHC18, RP4-809F18.1, CRNN, ENPP7P2, LINC02572, SEC16B, FAM238A, ASXL3, HCG22, SSPN, YWHAEP7,
MS4A15, GPAA1P1, RP11-236F9.2, FOXD1, RAI2, AC055876.1, WFIKKN2, CCDC179, XYLT1, TEX26, RAB44, RP11-231C14.6, OR52V1P, RP11-206L10.8, GRIFIN, RP11-522B15.6, CILP, H3-7, OR7E101P, DSG1, FAM86FP, DEFB109D, DPYS, RGS5, RP11-346J10.2
